Gene set: 17970077-Table6
Species: Homo sapiens
Database: Harmonizome dataset GeneSigDB Published Gene Signatures
Study: PMID:17970077
Link: http://genesigdb.org/genesigdb/signaturedetail.jsp?signatureId=17970077-Table6
Set type: PubMedID
Association: gene-PubMedID associations by PubMedID of publication reporting gene signature
Measurement: association by data aggregation

Genes (51):
MEF2C CD53 HLA-E NGFR MPP1 RAP1B PSAP FCGR3B IFI44 B4GALT1 SUSD6 PTPN4 CSF1 CD48 SCN1B ATRX C4BPB CXCR4 ARHGDIB CD3E MIA3 IRF9 PREP REL C1QB
VPS45 PDLIM1 MARCKS OAS2 CBLB APOC2 PLPP3 PDE4B NAA10 HLA-DRB2 APOE CUL2 TRIM22 EVX1 CXCL12 IFITM2 NSMAF TMSB10 MAGEA9 LAMP2 EFEMP2 GNA13 CYBB PTPN1 MT1A
IL32
